Organism: Homo sapiens
Source: miEAA, NPInter mature

microRNAs (1):
- hsa-miR-106a-3p

microRNA set: CTD-2005H7.1
